Gene set: GOBP_POSITIVE_REGULATION_OF_IMMUNE_SYSTEM_PROCESS
Species: Mus musculus
Database: MSigDB 2026.2.Mm, GO biological process
Description: positive regulation of immune system process
Exact source: GO:0002684

Members (1255):
4930438A08Rik 6030468B19Rik A2m Aars2 Abhd17a Abhd8 Abl1 Abl2 Acin1 Acod1 Actb Actl6a Actl6b Ada Adam10 Adam17 Adam8 Adcy7 Adk Adora2b Adora3 Ager AI182371 Aif1 Aim2
Akirin1 Akirin2 Akt1 Alpk1 Ambra1 Ankrd17 Ano6 Anxa1 Aoc3 Ap1g1 Ap3b1 Ap3d1 App Appl1 Appl2 Aqp3 Arf6 Arg1 Arid1a Arid2 Arid5a Armh3 Arpp21 Arrb2 Ascl2
Asxl2 Atad5 Atat1 Atp11c Aurkb Axl Azgp1 B2m Bad Bag6 Banf1 Bax Bcar1 Bcl10 Bcl2 Bcl2a1d Bcl6 Bdkrb1 Becn1 Bid Blk Blm Blnk Bloc1s3 Bloc1s6
Blvra Bmi1 Bmx Bpifb1 Braf Brcc3 Brcc3dc Brd2 Brd4 Brd7 Btk Btn1a1 Btn2a2 Btnl1 Btnl10 Btnl12 Btnl2 Btnl4 Btnl6 Btnl9 Btrc C1qa C1qb C1qbp C1qc
C1qtnf4 C1ra C1rb C1s1 C1s2 C2 C3 C3ar1 C4a C4b C4bp C5ar1 C5ar2 C6 C7 C8a C8b C8g C9 Cacnb3 Cacnb4 Cactin Cadm1 Calca Calr
Camk1d Camp Car2 Card11 Card9 Carmil2 Casp1 Casp4 Casp6 Casp8 Casr Cav1 Cbfb Cbl Cblb Ccdc134 Ccdc88b Ccdc92 Ccl1 Ccl12 Ccl19 Ccl2 Ccl20 Ccl21a Ccl21b
Ccl24 Ccl27a Ccl3 Ccl5 Ccl7 Ccl9 Ccr1 Ccr1l1 Ccr2 Ccr6 Ccr7 Cd101 Cd14 Cd160 Cd177 Cd19 Cd1d1 Cd200 Cd209a Cd209c Cd209e Cd22 Cd226 Cd244a Cd247
Cd24a Cd27 Cd274 Cd276 Cd28 Cd2ap Cd300a Cd300lb Cd300ld Cd300ld2 Cd300ld3 Cd300lf Cd320 Cd36 Cd37 Cd38 Cd3d Cd3e Cd3g Cd4 Cd40 Cd40lg Cd44 Cd46 Cd47
Cd5 Cd53 Cd55 Cd55b Cd59a Cd59b Cd5l Cd6 Cd7 Cd72 Cd74 Cd79a Cd79b Cd80 Cd81 Cd83 Cd86 Cd8a Cd99l2 Cdkn1a Ceacam1 Cebpa Cfb Cfd Cfh
Cfhr2 Cfhr4 Cfi Cfp Cftr Cgas Chrnb2 Chuk Clcf1 Clec2d Clec2e Clec2f Clec2g Clec2h Clec2i Clec4b2 Clec4d Clec4e Clec4n Clec7a Clnk Clpb Clu Cmklr1 Cmtm3
Cmtm7 Cnr1 Colec10 Colec11 Coro1a Coro1c Cpt1a Cptp Cr1l Cr2 Creb1 Creb3 Crhr1 Crkl Crlf2 Crp Crtam Csf1 Csf1r Csk Csnk1a1 Ctla4 Ctnnbip1 Ctsc Ctsg
Cul5 Cx3cl1 Cx3cr1 Cxcl10 Cxcl12 Cxcl13 Cxcl14 Cxcl17 Cxcr2 Cyba Cyld Cyrib Dab2ip Dapk2 Dcstamp Ddrgk1 Ddx1 Ddx21 Ddx39a Ddx3x Ddx41 Ddx56 Ddx60 Defb25 Dennd1b
Dgkz Dhps Dhx33 Dhx35 Dhx36 Dhx58 Dhx9 Dlk1 Dnaja3 Dnajb9 Dnm1l Dock8 Dpp4 Dpp8 Dpp9 Dusp10 Dusp22 Dusp3 Dysf Ecsit Edn1 Edn2 Edn3 Ednra Eeig1
Efnb1 Efnb2 Efnb3 Egfr Egr3 Eif2ak2 Eif2ak4 Eif2b1 Eif2b2 Eif2b3 Eif2b4 Eif2b5 Elane Elf1 Elp6 Enpp3 Ep300 Epg5 Ephb2 Ephb4 Ephb6 Epo Erbin Ereg Ermap
Esr1 Evi2b Exosc3 Exosc6 Ezr F2rl1 F7 Fadd Fam118b Fam120a Fam3d Fbxl2 Fbxo38 Fcer1a Fcer1g Fcer2a Fcgr1 Fcgr3 Fcho1 Fcmr Fcna Fcnb Fcrl5 Fes Ffar2
Ffar3 Fgf10 Fgl1 Fgr Flot2 Flt3l Fos Fosl1 Fosl2 Foxj1 Foxo3 Foxp1 Foxp3 Fpr-rs3 Fpr-rs4 Fpr-rs6 Fpr-rs7 Fpr1 Fpr2 Fpr3 Frk Fut4 Fut7 Fyb1 Fyb2
Fyn Fzd5 Gab2 Galnt2 Gas6 Gata1 Gata2 Gata3 Gbp2 Gbp2b Gbp3 Gbp5 Gbp7 Gcsam Gdi1 Gfi1 Gfi1b Gimap3 Gimap5 Gkn2 Gli3 Gm12610 Gm42742 Gm6377 Gnas
Gpam Gpatch3 Gpi1 Gpld1 Gpr108 Gpr183 Gpr31b Gpr33 Gpr65 Gpr68 Gps2 Gpsm3 Gramd4 Grb2 Gsdmd Gsdme Gsk3b Gusb Gzmb Gzmc Gzmk H2-Aa H2-Ab1 H2-D1 H2-DMa
H2-DMb1 H2-DMb2 H2-Ea H2-Eb1 H2-K1 H2-M1 H2-M10.1 H2-M11 H2-M2 H2-M3 H2-M9 H2-Oa H2-Ob H2-Q10 H2-Q6 H2-Q7 H2-T23 H2-T24 H2-T3 H60b H60c Hamp Havcr1 Havcr2 Hax1
Hc Hcar2 Hcfc2 Hcls1 Hdac6 Herc6 Hes1 Hexim1 Hk1 Hlx Hmces Hmgb1 Hmgb2 Hps1 Hpx Hras Hrg Hsf1 Hsp90aa1 Hsp90b1 Hspa1a Hspa1b Hspa8 Hspd1 Hsph1
Htr2a Icam1 Icos Icosl Id2 Ido1 Ifi203 Ifi204 Ifi205 Ifi206 Ifi207 Ifi208 Ifi209 Ifi211 Ifi213 Ifi214 Ifi35 Ifih1 Ifng Ifnl2 Ifnl3 Igf1 Igf2 Igfbp2 Igha
Ighd Ighe Ighg1 Ighg2b Ighg2c Ighg3 Ighm Igtp Ihh Ikbip Ikbke Ikbkg Ikzf1 Il10 Il12a Il12b Il12rb1 Il12rb2 Il13 Il15 Il15ra Il17a Il17f Il18 Il18r1
Il18rap Il1a Il1b Il1r1 Il1rl1 Il1rl2 Il2 Il20 Il21 Il23a Il23r Il27ra Il2ra Il2rg Il3 Il33 Il34 Il36b Il4 Il4i1 Il4ra Il5 Il6 Il6st Il7
Il7r Inava Inpp5d Ipo5 Irak1 Irak2 Irak3 Irak4 Irf1 Irf2 Irf3 Irf4 Irf5 Irf7 Irgm1 Irgm2 Irs2 Itch Itga2 Itga2b Itga4 Itgal Itgam Itgb2 Itgb2l
Itgb3 Itk Itpkb Itpripl1 Jak2 Jak3 Jam2 Jam3 Jun Jund Kars1 Kat2a Kat5 Kcnj8 Kcnk13 Kcnk6 Kcnn4 Khdrbs1 Kit Kitl Klf10 Klhl22 Klhl25 Klhl6 Klk7
Klrb1c Klrd1 Klre1 Klri1 Klri2 Klrk1 Kmt5b Kmt5c Krt1 Lacc1 Lag3 Lamp1 Lamp2 Lao1 Laptm5 Lat Lat2 Lats1 Lats2 Lax1 Lbp Lck Lcp2 Lef1 Lep
Letmd1 Lgals1 Lgals3 Lgals8 Lgals9 Lgmn Lgr4 Lif Lime1 Lipa Lpxn Lrch4 Lrrc14 Lrrc19 Lrrfip2 Lrrk2 Lsm14a Lta Ltf Ly96 Lyn Lypd10 Lypd11 Lyplal1 Lyst
Lyve1 Mad2l2 Madcam1 Malt1 Map2k3 Map2k6 Map3k20 Map3k7 Mapk1 Mapk11 Mapk14 Mapk3 Mapk8 Mapkapk2 Mapkapk3 Marchf5 Mark4 Masp1 Masp2 Matr3 Mavs Mbl1 Mbl2 Mcu Mdk
Med1 Med23 Mef2c Mefv Mfhas1 Mia3 Mif Mir223 Mir301 Mir326 Mlh1 Mmp12 Mmp14 Mmp2 Mmp8 Mmp9 Mndal Mog Mospd2 Mpl Mr1 Mrgprb2 Ms4a1 Ms4a2 Msh2
Msr1 Mstn Mul1 Myd88 Myo18a Myo1f Myo1g Mzb1 Nagk Naglu Nck1 Nck2 Nckap1l Nectin2 Nedd9 Nek7 Nek9 Nfam1 Nfatc2 Nfkb1 Nfkbia Nfkbid Nfkbil1 Nfkbiz Ninj1
Nkap Nlrc3 Nlrc4 Nlrc5 Nlrp10 Nlrp1a Nlrp1b Nlrp3 Nlrp6 Nlrx1 Nmi Nmu Nmur1 Nod1 Nod2 Nono Nop53 Nos2 Notch2 Nploc4 Nr1d1 Nr1h3 Nr1h4 Nr4a3 Nr5a2
Nras Nsd2 Oas1a Oas1c Oas1d Oas1e Oas1f Oas1h Oas3 Oasl1 Ocstamp Ogt Opa1 Or6a2 Otud4 Otulin Oxsr1 P2rx4 P2rx7 P2ry12 P4hb Park7 Parp1 Parp9 Pawr
Paxip1 Pbrm1 Pcbp2 Pcid2 Pck1 Pdcd1 Pdcd1lg2 Pde4b Pde4d Pdgfd Pdpk1 Pecam1 Peli1 Peli2 Peli3 Pepd Perp Pgc Pgf Phb1 Phb2 Phf10 Phpt1 Pik3ap1 Pik3c3
Pik3cb Pik3cd Pik3r1 Pik3r6 Pikfyve Pja2 Pla2g3 Pla2g4a Pla2g5 Pla2g7 Plcg1 Plcg2 Plcl2 Pld2 Pld3 Pld4 Plekha1 Plpp6 Plscr1 Plscr2 Plvap Pms2 Pnp Polr3b Polr3c
Polr3d Polr3f Polr3g Pomc Pou4f1 Pou4f2 Ppargc1b Ppbp Ppp2ca Ppp2r3c Ppp3ca Ppp6c Ppt1 Pqbp1 Pram1 Prdm1 Prf1 Prkaa1 Prkca Prkcb Prkce Prkch Prkcq Prkcz Prkd1
Prkd2 Prkdc Prlr Prmt5 Prnp Psen1 Psen2 Pspc1 Ptafr Pten Ptgdr2 Ptger3 Ptger4 Ptgs2os Ptk2 Ptk2b Ptn Ptpn11 Ptpn2 Ptpn22 Ptpn6 Ptprc Ptprj Ptprs Pum1
Pum2 Pvr Pvrig Pycard Rab11fip2 Rab13 Rab29 Rab44 Rab7b Rabgef1 Rac1 Rac2 Raet1d Raet1e Rag1 Ralb Ranbp2 Rap1a Rapgef1 Rara Rarres2 Rasal3 Rasgrp1 Rasgrp4 Rb1
Rbck1 Rbm14 Rbm47 Rbp4 Rc3h1 Rc3h2 Reg3g Rela Rftn1 Rgcc Rhoa Rhoh Rictor Rif1 Rigi Riok3 Ripk1 Ripk2 Ripor2 Rnf115 Rnf125 Rnf135 Rnf144a Rnf170 Rnf185
Rnf220 Rnf31 Rnf34 Rnf39 Rnf7 Ror2 Rps19 Rps3 Rps6ka3 Rptor Rsad2 Rtn4 Runx1 Runx3 S100a14 S100a8 S100a9 Sarm1 Sart1 Sash3 Scimp Sec14l1 Sectm1a Sectm1b Sele
Selenok Sell Selp Sema7a Serpine1 Serping1 Sfpq Sh2b2 Sh2d1a Sh2d1b1 Sh2d1b2 Sh3kbp1 Shb Shc1 Shh Shld1 Shld2 Shld3 Sin3a Sirpa Sirpb1a Sirpb1b Sirt1 Sirt2 Siva1
Skap1 Skint1 Skint10 Skint11 Skint2 Skint3 Skint4 Skint5 Skint6 Skint7 Skint8 Skint9 Sla2 Slamf1 Slamf6 Slc11a1 Slc15a2 Slc15a3 Slc15a4 Slc19a1 Slc22a13 Slc39a10 Slc39a6 Slc46a2 Slc4a1
Slc7a1 Slc9b2 Smad6 Smarca2 Smarca4 Smarcb1 Smarcc1 Smarcc2 Smarcd1 Smarcd2 Smarcd3 Smarce1 Smpdl3a Smpdl3b Smurf1 Smurf2 Snx4 Socs1 Socs5 Sos1 Sox12 Sox13 Sox4 Sphk2 Spi1
Spn Spon2 Sppl3 Spsb3 Spta1 Sqstm1 Src Srebf1 Stap1 Stat5a Stat5b Stat6 Steep1 Sting1 Stk11 Stk39 Stmp1 Stoml2 Stx4a Stx7 Stxbp1 Stxbp2 Susd4 Swap70 Syk
Tab1 Tac1 Tacr1 Tafa3 Taok3 Tap2 Tarbp2 Tasl Tax1bp1 Tbk1 Tbx21 Tcf3 Tec Tek Tesc Tespa1 Tfrc Tgfb1 Tgfb2 Tgfbr2 Thbs1 Thbs4 Themis Themis2 Themis3
Thy1 Ticam1 Ticam2 Tifa Tifab Timd2 Timd5 Timd6 Tirap Tkfc Tlr1 Tlr11 Tlr12 Tlr13 Tlr2 Tlr3 Tlr4 Tlr5 Tlr6 Tlr7 Tlr8 Tlr9 Tm4sf19 Tmem102 Tmem126a
Tmem64 Tnf Tnfaip3 Tnfrsf11a Tnfrsf13c Tnfrsf14 Tnfrsf18 Tnfrsf21 Tnfrsf4 Tnfsf11 Tnfsf13 Tnfsf13b Tnfsf14 Tnfsf18 Tnfsf4 Tnfsf9 Tnip1 Tnip2 Tnip3 Tomm70a Tox Traf2 Traf3 Traf3ip3 Traf6
Trat1 Trem1 Trem2 Trem3 Treml4 Trex1 Trib1 Tril Trim10 Trim11 Trim12c Trim15 Trim25 Trim3 Trim30a Trim30c Trim30d Trim31 Trim32 Trim41 Trim5 Trim56 Trim6 Trim62 Trim65
Trim69 Trp53 Trp53bp1 Trpv4 Tslp Tspan6 Ttbk1 Txk Tyk2 Tyro3 Tyrobp Ubash3a Ube2k Ube2n Ubqln1 Ubr2 Ufd1 Ufl1 Ulbp1 Unc93b1 Usp12 Usp15 Usp17le Usp18 Usp27x
Usp29 Usp46 Usp50 Usp9x Vamp8 Vav1 Vav3 Vcam1 Vegfa Vegfb Vegfc Vegfd Vnn1 Vsig4 Vsir Vtcn1 Washc4 Wdfy1 Wnk1 Wnt3a Wnt5a Xbp1 Xcl1 Xiap Xpnpep1
Xrcc5 Xrcc6 Ywhae Ywhag Zap70 Zbp1 Zbtb1 Zbtb46 Zbtb7b Zc3h12a Zc3hav1 Zcchc3 Zdhhc1 Zdhhc12 Zdhhc18 Zdhhc3 Zdhhc4 Zdhhc5 Zdhhc9 Zfp335 Zfp36l1 Zfp580 Zfp609 Zfp683 Zmiz1
Znfx1 Znrf1 Znrf4 Zp3 Zp3r
